positive regulation of histone ubiquitination
Homo sapiens, miEAA, miRPathDB GO Biological process mature

microRNAs (1):
hsa-miR-26a-5p
